Disease: polycystic lipomembranous osteodysplasia with sclerosing leukoencephaly
Species: Homo sapiens
Database: GenCC gene-disease validity submissions
Identifier: MONDO:0009092

Genes (2):
- TREM2 (triggering receptor expressed on myeloid cells 2): supportive (autosomal recessive, Orphanet) PMID:20301376
- TYROBP (transmembrane immune signaling adaptor TYROBP): supportive (autosomal recessive, Orphanet) PMID:20301376
